Organism: Rattus norvegicus
Source: Rat Genome Database disease ontology annotations
Evidence codes: ISO sequence orthology

Genes annotated directly (2):
- Pten (phosphatase and tensin homolog): ISO from ClinVar PMID:10555148
- Klln (killin, p53-regulated DNA replication inhibitor): ISO from OMIM; ISO from ClinVar PMID:25741868

Disease: Cowden syndrome 4
A Cowden syndrome that has material basis in heterozygous germline hypermethylation of the KLLN gene on chromosome 10q23.
Identifier: DOID:0081000
Synonyms: CWS4
Parent terms: is a Cowden syndrome
